Organism: Homo sapiens
Source: MSigDB 2026.2.Hs, Human Phenotype Ontology

Members (250):
ABCD3, ACBD6, ACD, ACP5, ADA, ADA2, ADAMTSL2, ADNP, AICDA, ALG12, ALMS1, ARHGEF1, ARID1A, ARID1B, ARID2, ARSB, ARVCF, ASAH1, BLM, BRWD1, BTK, CARMIL2, CD19, CD4, CFAP298,
CFAP74, CFI, CIITA, CLPB, COG4, COL5A1, COL5A2, COMT, COPZ1, CORO1A, CR2, CREBBP, CTC1, CTLA4, CXCR4, DCLRE1C, DKC1, DNAAF1, DNAAF11, DNAAF2, DNAAF4, DNAAF5, DNAAF6, DNAH5, DNAI2,
DNAJB13, DOCK8, DPF2, DRC2, DYM, ELANE, EP300, F12, FBN1, FCGR3A, FLNA, FLT3LG, FOXJ1, FOXN1, FOXP1, G6PC3, GALNS, GAS2L2, GFI1, GIPC1, GJA1, GLB1, GLI3, GNPTAB, GNS,
GP1BB, GUSB, HCK, HGSNAT, HIRA, HLA-B, HLA-DPB1, HLA-DRB1, HPS6, HSPG2, HYDIN, HYOU1, ICOS, ICOSLG, IFIH1, IGHG2, IGHM, IGKC, IKBKB, IKBKG, IKZF2, IL17RA, IL21R, IL27RA, IL6R,
IL6ST, IL7R, IRF2BP2, IRF4, ITPR3, IVNS1ABP, JAK3, JMJD1C, KATNIP, KDM5C, KRT5, LCK, LEP, LEPR, LRBA, LRP12, LTBP3, MAGT1, MATR3, MAU2, MBTPS2, MCIDAS, MDFIC, MDM4, MED16,
MGAT2, MGP, MID1, MST1R, MYSM1, NAGLU, NCF4, NEK10, NFIX, NFKB1, NFKB2, NFKBIA, NHP2, NLRP12, NME5, NME8, NOP10, NOTCH2NLC, NPM1, NUTM2B-AS1, ODAD1, ODAD2, OFD1, P4HA2, PARN,
PDE11A, PHIP, PIK3CD, PIK3R1, PLG, PLP1, PLVAP, PNP, POLD1, POLD3, POLE, PRKAR1A, PRKCD, PRPS1, PSMB8, PTCRA, PTPN22, RAC2, RAG1, RAG2, RAI1, RBMX, RELB, RFXANK, RILPL1,
RNF168, RNH1, RREB1, RSPH1, RSPH4A, RSPRY1, RTEL1, SALL4, SASH3, SCNN1A, SCNN1B, SCNN1G, SEC24C, SEC61A1, SERPING1, SETBP1, SGSH, SH2D1A, SH3KBP1, SHH, SLC29A3, SLC37A4, SLC4A10, SMARCA4, SMARCB1,
SMARCC2, SMARCD1, SMARCE1, SOX11, SOX4, SOX9, SPAG1, SPI1, SPINK5, SRP19, STAT1, STAT3, STK11, STK36, STK4, STX3, STXBP2, TBC1D24, TBK1, TBX1, TCIRG1, TCOF1, TERC, TERT, TINF2,
TMCO1, TNFRSF13B, TNFRSF13C, TNFRSF1A, TNFRSF9, TOP2B, TP53, TP63, TRAF3, TYMS, UFD1, UNC119, UNG, UQCRH, USB1, USP9X, WAS, WRAP53, XIAP, XPNPEP2, ZAP70, ZBTB24, ZBTB7A, ZMYND10, ZNF341

Gene set: HP_ABNORMALITY_OF_THE_PHARYNX
Abnormality of the pharynx. An anomaly of the pharynx, i.e., of the tubular structure extending from the base of the skull superiorly to the esophageal inlet inferiorly. [https://orcid.org/0000-0002-0736-9199]
Exact source: HP:0000600
